Organism: Homo sapiens
Source: Enrichr library BioPlex 2017
Set type: proteins that physically interact with the named protein or belong to its complex
Resource: http://bioplex.hms.harvard.edu/

Genes (23):
CCDC59, MRPS27, MRPS11, RBM42, KBTBD7, E4F1, ZFC3H1, MRPS15, MMADHC, LONP1, ZNF556, ZNF331, ARMC8, HECTD3, TRMT10B, AURKAIP1, ZNF324B, PDGFB, ZZEF1, MRPS34, ZNF263, MRPS31, ZBTB48

Set: MRPS24
